GO term: primary prostatic bud elongation
Species: Mus musculus
Database: Gene Ontology annotations
Description: The increase in size of the prostatic bud as it forms.
Identifier: GO:0060516
Synonyms: prostate bud elongation involved in prostate morphogenesis
Parent terms: is a branch elongation of an epithelium; is a prostate gland morphogenetic growth; is a prostate gland epithelium morphogenesis
Child terms with annotated genes: epithelial cell proliferation involved in prostatic bud elongation (1)
Aspect: biological process
Evidence codes: IDA direct assay

Genes annotated directly (1):
- Shh (sonic hedgehog signaling molecule): acts upstream of or within, IDA PMID:10208740

Further genes annotated to more specific terms (1):
- Sox9 (SRY (sex determining region Y)-box 9)
